sphingomyelin phosphodiesterase activity
Rattus norvegicus, Gene Ontology annotations

Catalysis of the reaction: H2O + sphingomyelin = ceramide + choline phosphate + H+.

Identifier: GO:0004767
Synonyms: sphingomyelinase activity
Parent terms: is a phosphoric diester hydrolase activity; is a sphingophospholipase activity
Child terms with annotated genes: sphingomyelin phosphodiesterase D activity (1); acid sphingomyelin phosphodiesterase activity (1); neutral sphingomyelin phosphodiesterase activity (1)
Aspect: molecular function
Evidence codes: EXP inferred from experiment; IBA biological aspect of ancestor; IDA direct assay; IEA electronic annotation; ISO sequence orthology; ISS sequence or structural similarity

Genes annotated directly (7):
- Smpd5 (sphingomyelin phosphodiesterase 5): enables, IEA; ISO
- Smpd3 (sphingomyelin phosphodiesterase 3): enables, EXP PMID:15059969; IEA; ISS; IBA; 1 more
- Smpd4 (sphingomyelin phosphodiesterase 4): enables, IEA; ISO
- Smpd1 (sphingomyelin phosphodiesterase 1): enables, IEA; ISO
- Smpd2 (sphingomyelin phosphodiesterase 2): enables, IDA PMID:10832103; IEA; ISS; IBA; 1 more
- Enpp7 (ectonucleotide pyrophosphatase/phosphodiesterase 7): enables, EXP PMID:15708357; IDA PMID:16255717; IEA; ISS; 2 more
- Smpdl3b (sphingomyelin phosphodiesterase, acid-like 3B): enables, IEA

Shown not to apply (1):
- Smpdl3a (sphingomyelin phosphodiesterase, acid-like 3A): enables, ISS; ISO
